Organism: Homo sapiens
Source: Harmonizome dataset HMDB Metabolites of Enzymes
Set type: metabolite
Association: protein-metabolite associations by manual literature curation
Measurement: association by literature curation

Genes (34):
- DGAT1 (diacylglycerol O-acyltransferase 1)
- LIPF (lipase F, gastric type)
- LIPC (lipase C, hepatic type)
- MTTP (microsomal triglyceride transfer protein)
- MGLL (monoglyceride lipase)
- MOGAT1 (monoacylglycerol O-acyltransferase 1)
- CPT1A (carnitine palmitoyltransferase 1A)
- MOGAT3 (monoacylglycerol O-acyltransferase 3)
- DGAT2 (diacylglycerol O-acyltransferase 2)
- MOGAT2 (monoacylglycerol O-acyltransferase 2)
- APOA4 (apolipoprotein A4)
- SLC27A1 (solute carrier family 27 member 1)
- LIPE (lipase E, hormone sensitive type)
- CPT1B (carnitine palmitoyltransferase 1B)
- CEL (carboxyl ester lipase)
- CD36 (CD36 molecule (CD36 blood group))
- APOA1 (apolipoprotein A1)
- CES1 (carboxylesterase 1)
- PLB1 (phospholipase B1)
- CETP (cholesteryl ester transfer protein)
- LIPG (lipase G, endothelial type)
- P4HB (prolyl 4-hydroxylase subunit beta)
- APOC3 (apolipoprotein C3)
- CPT2 (carnitine palmitoyltransferase 2)
- PNPLA3 (patatin like domain 3, 1-acylglycerol-3-phosphate O-acyltransferase)
- APOA5 (apolipoprotein A5)
- PNLIPRP2 (pancreatic lipase related protein 2 (gene/pseudogene))
- APOB (apolipoprotein B)
- PNPLA4 (patatin like domain 4, phospholipase and triacylglycerol lipase)
- PNLIP (pancreatic lipase)
- LIPA (lipase A, lysosomal acid type)
- PNLIPRP1 (pancreatic lipase related protein 1)
- APOE (apolipoprotein E)
- LPL (lipoprotein lipase)

Gene set: TG(22:4(7Z,10Z,13Z,16Z)/16:1(9Z)/18:4(6Z,9Z,12Z,15Z))
Link: http://www.hmdb.ca/metabolites/HMDB54715
